Compound: AM580
Species: Homo sapiens
Database: DSigDB
Evidence: PubChem bioassay activity

Targets (6):
- AR (androgen receptor): Potency 48.9662 uM; Ratio Potency (uM) 48.9662 uM
- CYP1A2 (cytochrome P450 family 1 subfamily A member 2)
- ESR1 (estrogen receptor 1): Potency 0.0043 uM; ER Potency (uM) 0.0104614 uM
- NFE2L2 (NFE2 like bZIP transcription factor 2): Potency 61.1306 uM
- NR1H4 (nuclear receptor subfamily 1 group H member 4): Potency 43.6412 uM; Ratio Potency (uM) 43.6412 uM
- VDR (vitamin D receptor): Potency 79.4328 uM
